# MINK1

Organism: Homo sapiens
Source: miEAA, NPInter mature

microRNAs (129):
- hsa-miR-663a
- hsa-miR-654-3p
- hsa-miR-2110
- hsa-miR-495-3p
- hsa-miR-548c-3p
- hsa-miR-372-3p
- hsa-miR-520a-3p
- hsa-miR-4259
- hsa-miR-149-3p
- hsa-miR-298
- hsa-miR-1908-5p
- hsa-miR-608
- hsa-miR-383-5p
- hsa-miR-3202
- hsa-miR-30c-2-3p
- hsa-miR-512-3p
- hsa-miR-939-5p
- hsa-miR-15a-3p
- hsa-miR-625-3p
- hsa-miR-361-3p
- hsa-miR-1913
- hsa-miR-520e-3p
- hsa-miR-342-3p
- hsa-miR-302b-3p
- hsa-miR-519c-3p
- hsa-miR-29b-1-5p
- hsa-miR-4313
- hsa-miR-302e
- hsa-miR-181a-3p
- hsa-miR-136-3p
- hsa-miR-206
- hsa-miR-4279
- hsa-miR-613
- hsa-miR-320e
- hsa-miR-4300
- hsa-miR-224-3p
- hsa-miR-5688
- hsa-miR-526b-3p
- hsa-miR-92a-2-5p
- hsa-miR-194-3p
- hsa-miR-302a-3p
- hsa-miR-555
- hsa-miR-770-5p
- hsa-miR-4254
- hsa-miR-4253
- hsa-miR-30a-3p
- hsa-miR-373-3p
- hsa-miR-1178-3p
- hsa-miR-3074-3p
- hsa-miR-30c-1-3p
- hsa-miR-424-3p
- hsa-miR-636
- hsa-miR-16-1-3p
- hsa-miR-302c-3p
- hsa-miR-1182
- hsa-miR-4262
- hsa-miR-519a-3p
- hsa-miR-19a-3p
- hsa-miR-744-3p
- hsa-miR-20b-3p
- hsa-miR-615-3p
- hsa-miR-3179
- hsa-miR-1193
- hsa-miR-93-3p
- hsa-miR-15b-3p
- hsa-miR-4269
- hsa-miR-331-3p
- hsa-miR-4291
- hsa-miR-20a-3p
- hsa-miR-181d-5p
- hsa-miR-4315
- hsa-miR-1226-3p
- hsa-miR-1915-3p
- hsa-miR-522-3p
- hsa-miR-4308
- hsa-miR-548t-5p
- hsa-miR-324-3p
- hsa-miR-541-3p
- hsa-miR-520h
- hsa-miR-4271
- hsa-miR-219a-2-3p
- hsa-miR-106b-3p
- hsa-miR-642a-5p
- hsa-miR-150-3p
- hsa-miR-498-5p
- hsa-miR-520c-3p
- hsa-miR-181b-5p
- hsa-miR-186-3p
- hsa-miR-1267
- hsa-miR-302d-3p
- hsa-miR-920
- hsa-miR-138-2-3p
- hsa-miR-3154
- hsa-miR-181c-3p
- hsa-miR-1914-3p
- hsa-miR-423-3p
- hsa-miR-33a-3p
- hsa-miR-511-5p
- hsa-miR-2115-3p
- hsa-miR-2355-5p
- hsa-miR-425-3p
- hsa-miR-520d-3p
- hsa-miR-497-3p
- hsa-miR-1275
- hsa-miR-767-3p
- hsa-miR-520g-3p
- hsa-miR-760
- hsa-miR-218-1-3p
- hsa-miR-520b-3p
- hsa-miR-30e-3p
- hsa-miR-205-3p
- hsa-miR-1268a
- hsa-miR-1296-5p
- hsa-miR-3065-3p
- hsa-miR-520f-3p
- hsa-miR-3184-5p
- hsa-miR-30b-3p
- hsa-miR-4307
- hsa-miR-195-3p
- hsa-miR-106a-3p
- hsa-miR-4328
- hsa-miR-30d-3p
- hsa-miR-519b-3p
- hsa-miR-1-3p
- hsa-miR-6838-5p
- hsa-miR-19b-1-5p
- hsa-miR-519d-3p
- hsa-miR-4323
- hsa-miR-17-3p
